# regulation of cardiac muscle contraction by calcium ion signaling

Organism: Danio rerio
Source: Gene Ontology annotations
Aspect: biological process
Evidence codes: IBA biological aspect of ancestor; IMP mutant phenotype

Any process that modulates the frequency, rate or extent of cardiac muscle contraction by changing the calcium ion signals that trigger contraction.

Genes annotated directly (5):
- desma (desmin a): acts upstream of or within, IMP PMID:26051936
- pkd2 (polycystic kidney disease 2): acts upstream of or within, IMP PMID:23376035
- si:dkey-28b4.8 (si:dkey-28b4.8): involved in, IBA
- tmem161b (transmembrane protein 161B): acts upstream of or within, IMP PMID:33597309
- wtip (WT1 interacting protein): acts upstream of or within, IMP PMID:35671065

Identifier: GO:0010882
Synonyms: regulation of cardiac muscle contraction by calcium ion signalling
Parent terms: is a calcium-mediated signaling; is a regulation of cardiac muscle contraction
